# animal organ development (GO:0048513)

Organism: Drosophila melanogaster
Source: FlyEnrichr library GO Biological Process GeneRIF
Set type: genes linked to the term through PubMed papers that mention both

Genes (9):
- Mmp1 (Matrix metalloproteinase 1)
- Scr (Sex combs reduced)
- Ubx (Ultrabithorax)
- pon (partner of numb)
- en (engrailed)
- Dll (Distal-less)
- aop (anterior open)
- tyn (trynity)
- numb (numb)
